Set: Spastic gait
Species: Homo sapiens
Database: Enrichr library DisGeNET
Set type: genes associated with a disease
Resource: https://www.disgenet.org

Genes (37):
ZFYVE27, KCNA1, MECP2, VCP, NT5C2, ERLIN1, SLC33A1, SPG11, RTN2, KIF5A, ZFYVE26, PLP1, SPAST, KIF1A, SPG7, TTC19, ERLIN2, L1CAM, CCT5, BSCL2, NIPA1, AP5Z1, ATL1, SPART, REEP2,
MFSD2A, SOD1, ALS2, CYP7B1, HSPD1, GBA2, CYP2U1, REEP1, ABCD1, WASHC5, GJC2, TECPR2
